Organism: Homo sapiens
Source: Harmonizome dataset Rummagene Transcription Factor Associations 2026
Set type: transcription factor
Association: gene-transcription factor associations from automated text-mining of biomedical literature
Measurement: association by text-mining

Genes (199):
ABAT, ABCC5, ABHD4, ACVR1B, ADA, AEN, AK1, ALOX15B, ANKRA2, APAF1, APP, ATF3, BAIAP2, BAK1, BAX, BLCAP, BMP2, BTG1, BTG2, CASP1, CCND2, CCND3, CCNG1, CCNK, CCP110,
CD81, CD82, CDH13, CDK5R1, CDKN1A, CDKN2A, CDKN2AIP, CDKN2B, CEBPA, CGRRF1, CLCA2, COQ8A, CSRNP2, CTSD, CTSF, CYFIP2, DCXR, DDB2, DDIT3, DDIT4, DEF6, DGKA, DNTTIP2, DRAM1, EI24,
ELP1, EPHA2, EPHX1, EPS8L2, ERCC5, F2R, FAM162A, FAS, FBXW7, FDXR, FGF13, FOS, FOXO3, FUCA1, GADD45A, GLS2, GM2A, GPX2, H1-2, H2AC25, H2AJ, HBEGF, HDAC3, HEXIM1, HINT1,
HMOX1, HRAS, HSPA4L, IER3, IER5, IFI30, IL1A, INHBB, IP6K2, IRAG2, IRAK1, ISCU, ITGB4, JAG2, JUN, KIF13B, KLF4, KLK8, KRT17, LDHB, LIF, MAPKAPK3, MDM2, MKNK2, MXD1,
MXD4, NDRG1, NHLH2, NINJ1, NOL8, NOTCH1, NUDT15, NUPR1, OSGIN1, PCNA, PDGFA, PERP, PHLDA3, PIDD1, PITPNC1, PLK2, PLK3, PLXNB2, PMM1, POLH, POM121, PPM1D, PPP1R15A, PRKAB1, PRMT2,
PROCR, PTPN14, PTPRE, RAB40C, RACK1, RAD51C, RAD9A, RALGDS, RAP2B, RB1, RCHY1, RETSAT, RGS16, RHBDF2, RNF19B, RPL18, RPL36, RPS12, RPS27L, RRAD, RRP8, RXRA, S100A10, S100A4, SAT1,
SDC1, SEC61A1, SERPINB5, SERTAD3, SESN1, SFN, SLC19A2, SLC35D1, SLC3A2, SLC7A11, SOCS1, SP1, SPHK1, ST14, STEAP3, STOM, TAP1, TAX1BP3, TCHH, TCN2, TGFA, TGFB1, TM4SF1, TM7SF3, TNFSF9,
TNNI1, TOB1, TP53, TP63, TPD52L1, TPRKB, TRAF4, TRAFD1, TRIAP1, TRIB3, TSC22D1, TSPYL2, TXNIP, UPP1, VAMP8, VDR, VWA5A, WRAP73, WWP1, XPC, ZBTB16, ZFP36L1, ZMAT3, ZNF365

Set: PMC7472860-mmc1.xlsx-Table_B-P53_TP53
Study: PMC7472860
